Organism: Caenorhabditis elegans
Source: Gene Ontology annotations
Aspect: biological process
Evidence codes: IEA electronic annotation

Genes annotated directly (3):
- ctsa-4.1 (Serine carboxypeptidase ctsa-4.1): involved in, IEA
- ctsa-4.2 (Carboxypeptidase): involved in, IEA
- ctsa-3.1 (Serine carboxypeptidase ctsa-3.1): involved in, IEA

GO term: negative regulation of chaperone-mediated autophagy
Any process that stops, prevents or reduces the frequency, rate or extent of chaperone-mediated autophagy.
Identifier: GO:1904715
Synonyms: down regulation of chaperone-mediated autophagy; down-regulation of chaperone-mediated autophagy; downregulation of chaperone-mediated autophagy
Parent terms: is a negative regulation of autophagy; is a negative regulation of protein catabolic process; is a regulation of chaperone-mediated autophagy
Regulates: negatively regulates chaperone-mediated autophagy
